Organism: Drosophila melanogaster
Source: FlyEnrichr library GO Biological Process GeneRIF Predicted zscore
Set type: genes predicted for the term from their co-expression with genes already linked to it

Genes (11):
- Bap170 (Brahma associated protein 170kD)
- BubR1 (Bub1-related kinase)
- Chro (Chromator)
- CoRest (CoRest)
- Mgtor (Megator)
- nito (spenito)
- Nup153 (Nucleoporin 153kD)
- Nup154 (Nucleoporin 154kD)
- Nup358 (Nucleoporin 358kD)
- polybromo (polybromo)
- rig (rigor mortis)

Gene set: ATP-dependent chromatin remodeling (GO:0043044)
